Pathway Commons Protein-Protein Interactions
Organism: Homo sapiens
Source: Harmonizome
Protein-protein interactions from low-throughput or high-throughput studies aggregated by Pathway Commons from the following databases: Reactome, NCI Pathways, PhosphoSite, HumanCyc, HPRD, PANTHER, DIP, BioGRID, IntAct, BIND, Transfac, MiRTarBase, Drugbank, Recon X, Comparative Toxicogenomics Database, and KEGG

ELAVL1, UBC (PHTF2; putative homeodomain transcription factor 2.  (NCBI Entrez Gene Database, 57157))
HNF1A, NRF1, UBC (C1orf50; chromosome 1 open reading frame 50.  (NCBI Entrez Gene Database, 79078))
ELAVL1, FAM9B (C16orf72; chromosome 16 open reading frame 72.  (NCBI Entrez Gene Database, 29035))
IER3IP1 (ANKRD34A; ankyrin repeat domain 34A.  (NCBI Entrez Gene Database, 284615))
B3GLCT, POFUT2 (ADAMTSL3; ADAMTS-like 3.  (NCBI Entrez Gene Database, 57188))
CCR1, CCR2, CCR8, CMKLR1, CMKLR2, SELPLG (TPST2; tyrosylprotein sulfotransferase 2. The protein encoded by this gene catalyzes the O-sulfation of tyrosine residues within acidic regions of proteins. The encoded protein is a type II integral membrane protein found in the Golgi body. Two transcript variants encoding the same protein have been found for this gene. [provided by RefSeq, Jul 2008] (NCBI Entrez Gene Database, 8459))
NOTCH1 (MAMLD1; mastermind-like domain containing 1. This gene encodes a mastermind-like domain containing protein. This protein may function as a transcriptional co-activator. Mutations in this gene are the cause of X-linked hypospadias type 2. Alternate splicing results in multiple transcript variants. [provided by RefSeq, Apr 2010] (NCBI Entrez Gene Database, 10046))
TAF1, WNK1, YWHAE, YWHAZ (LRMP; lymphoid-restricted membrane protein. The protein encode dby this gene is expressed in a developmentally regulated manner in lymphoid cell lines and tissues. The protein is localized to the cytoplasmic face of the endoplasmic reticulum. [provided by RefSeq, Jul 2008] (NCBI Entrez Gene Database, 4033))
ASF1B, UBC (C15orf41; chromosome 15 open reading frame 41. This gene encodes a protein with two predicted helix-turn-helix domains. Mutations in this gene were found in families with congenital dyserythropoietic anemia type Ib. Alternative splicing results in multiple transcript variants encoding different isoforms. [provided by RefSeq, Mar 2014] (NCBI Entrez Gene Database, 84529))
UBC, VIM, ZDHHC17 (BCAS3; breast carcinoma amplified sequence 3.  (NCBI Entrez Gene Database, 54828))
CCNB1, CDK1, CNEP1R1, CTDNEP1, PPP1CA, UBC (LPIN2; lipin 2. Mouse studies suggest that this gene functions during normal adipose tissue development and may play a role in human triglyceride metabolism. This gene represents a candidate gene for human lipodystrophy, characterized by loss of body fat, fatty liver, hypertriglyceridemia, and insulin resistance. [provided by RefSeq, Jul 2008] (NCBI Entrez Gene Database, 9663))
ADHFE1, APOB, APOE, LDLR, LMF1, LRP1 (LIPC; lipase, hepatic. LIPC encodes hepatic triglyceride lipase, which is expressed in liver. LIPC has the dual functions of triglyceride hydrolase and ligand/bridging factor for receptor-mediated lipoprotein uptake. [provided by RefSeq, Jul 2008] (NCBI Entrez Gene Database, 3990))
CTBP1, UBC, USO1 (CEP68; centrosomal protein 68kDa.  (NCBI Entrez Gene Database, 23177))
ZBTB48 (C7orf34; chromosome 7 open reading frame 34.  (NCBI Entrez Gene Database, 135927))
IRAK1, LRRK2, RELA (IRAK1BP1; interleukin-1 receptor-associated kinase 1 binding protein 1.  (NCBI Entrez Gene Database, 134728))
NRF1, UBC (C15orf40; chromosome 15 open reading frame 40.  (NCBI Entrez Gene Database, 123207))
SRPK1, SRPK2, UBC (C16orf78; chromosome 16 open reading frame 78.  (NCBI Entrez Gene Database, 123970))
UBC (C10orf76; chromosome 10 open reading frame 76.  (NCBI Entrez Gene Database, 79591))
NRF1 (C1orf233; chromosome 1 open reading frame 233.  (NCBI Entrez Gene Database, 643988))
HNF4A, ONECUT1, SETDB1 (C11orf1; chromosome 11 open reading frame 1.  (NCBI Entrez Gene Database, 64776))
CDC37, FKBP5 (C12orf76; chromosome 12 open reading frame 76.  (NCBI Entrez Gene Database, 400073))
NRF1 (C1orf53; chromosome 1 open reading frame 53.  (NCBI Entrez Gene Database, 388722))
EWSR1, SMYD1 (C11orf16; chromosome 11 open reading frame 16.  (NCBI Entrez Gene Database, 56673))
SLC39A11, UBC (C10orf35; chromosome 10 open reading frame 35.  (NCBI Entrez Gene Database, 219738))
ATXN1, ATXN1L (STAC2; SH3 and cysteine rich domain 2.  (NCBI Entrez Gene Database, 342667))
CLK3, MAK, SH2D1A, TAF1, TRIB2, UBC (SLAMF7; SLAM family member 7.  (NCBI Entrez Gene Database, 57823))
CAMP (FPR2; formyl peptide receptor 2.  (NCBI Entrez Gene Database, 2358))
ELAVL1, UBC (GLTP; glycolipid transfer protein. The protein encoded by this gene is similar to bovine and porcine proteins which accelerate transfer of certain glycosphingolipids and glyceroglycolipids between membranes. It is thought to be a cytoplasmic protein. [provided by RefSeq, Jul 2008] (NCBI Entrez Gene Database, 51228))
UBC (C16orf54; chromosome 16 open reading frame 54.  (NCBI Entrez Gene Database, 283897))
HNF4A, LRRCC1, NRF1, ONECUT1, UBC (C14orf119; chromosome 14 open reading frame 119.  (NCBI Entrez Gene Database, 55017))
